negative regulation of mitochondrial ATP synthesis coupled proton transport
Danio rerio, Gene Ontology annotations

Any process that stops, prevents or reduces the frequency, rate or extent of mitochondrial ATP synthesis coupled proton transport.

Identifier: GO:1905707
Parent terms: is a regulation of mitochondrial ATP synthesis coupled proton transport; is a negative regulation of ATP biosynthetic process
Regulates: negatively regulates proton motive force-driven mitochondrial ATP synthesis
Aspect: biological process
Evidence codes: ISS sequence or structural similarity

Genes annotated directly (2):
- atp5if1a (ATP synthase inhibitory factor subunit 1a): involved in, ISS
- atp5if1b (ATP synthase inhibitory factor subunit 1b): involved in, ISS
